interleukin-7 receptor activity
Bos taurus, Gene Ontology annotations

Combining with interleukin-7 and transmitting the signal from one side of the membrane to the other to initiate a change in cell activity.

Identifier: GO:0004917
Synonyms: IL-7 receptor activity; IL-7R
Parent terms: is a cytokine receptor activity
Aspect: molecular function
Evidence codes: IBA biological aspect of ancestor; IEA electronic annotation

Genes annotated directly (1):
- IL7R (interleukin 7 receptor): enables, IBA; IEA
